Abnormal megakaryocyte morphology
Homo sapiens, Human Phenotype Ontology gene annotations

Any structural anomaly of megakaryocytes. Mature blood platelets are released from the cytoplasm of megakaryocytes, which are bone-marrow resident cells.

Identifier: HP:0012143
Synonyms: Abnormality of cells of the megakaryocyte lineage
Parent terms: is a Abnormal bone marrow cell morphology
Child terms with annotated genes: Increased megakaryocyte count (8); Megakaryocytopenia (9); Megakaryocyte nucleus hypolobulation (3); Increased micromegakaryocyte count (1); Megakaryocyte nucleus hyperlobulation (6); Megakaryocyte dysplasia (8); Increased megakaryocyte colony forming unit count (1)

Genes with this phenotype in their diseases (11):
- CALR (calreticulin): Primary myelofibrosis (ORPHA:824, frequent)
- GATA1 (GATA binding protein 1): Thrombocytopenia with congenital dyserythropoietic anemia (ORPHA:67044, very frequent)
- GP1BA (glycoprotein Ib platelet subunit alpha): Bernard-Soulier syndrome (ORPHA:274, occasional)
- GP1BB (glycoprotein Ib platelet subunit beta): Bernard-Soulier syndrome (ORPHA:274, occasional)
- GP9 (glycoprotein IX platelet): Bernard-Soulier syndrome (ORPHA:274, occasional)
- JAK2 (Janus kinase 2): Primary myelofibrosis (ORPHA:824, frequent)
- MPL (MPL proto-oncogene, thrombopoietin receptor): Primary myelofibrosis (ORPHA:824, frequent)
- RPS14 (ribosomal protein S14): Myelodysplastic syndrome associated with isolated del(5q) chromosome abnormality (ORPHA:86841, frequent)
- SF3B1 (splicing factor 3b subunit 1): Acquired idiopathic sideroblastic anemia (ORPHA:75564, occasional)
- SLC35A1 (solute carrier family 35 member A1): SLC35A1-CDG (ORPHA:238459, very frequent)
- TET2 (tet methylcytosine dioxygenase 2): Primary myelofibrosis (ORPHA:824, frequent); Acquired idiopathic sideroblastic anemia (ORPHA:75564, occasional)

Genes in whose patients this phenotype was looked for and not seen (1):
- FYB1 (FYN binding protein 1): thrombocytopenia 3 (OMIM:273900, 0/4)

Further genes annotated to more specific terms (20):
- ANKRD26 (ankyrin repeat domain 26)
- GALE (UDP-galactose-4-epimerase)
- GATA2 (GATA binding protein 2)
- GNA14 (G protein subunit alpha 14)
- GNE (glucosamine (UDP-N-acetyl)-2-epimerase/N-acetylmannosamine kinase)
- HOXA11 (homeobox A11)
- KIF15 (kinesin family member 15)
- MYH9 (myosin heavy chain 9)
- MYSM1 (Myb like, SWIRM and MPN domains 1)
- NHEJ1 (non-homologous end joining factor 1)
- RFWD3 (ring finger and WD repeat domain 3)
- SAMD9 (sterile alpha motif domain containing 9)
- SH2B3 (SH2B adaptor protein 3)
- SLC30A7 (solute carrier family 30 member 7)
- SLC7A7 (solute carrier family 7 member 7)
- TBXAS1 (thromboxane A synthase 1)
- TP53 (tumor protein p53)
- UBA1 (ubiquitin like modifier activating enzyme 1)
- WAS (WASP actin nucleation promoting factor)
- ZNFX1 (zinc finger NFX1-type containing 1)
